# FOS_K562_hg19_1

Organism: Homo sapiens
Source: Harmonizome dataset ENCODE Transcription Factor Binding Site Profiles
Set type: transcription factor binding site profile
Association: gene-transcription factor binding site profile associations by binding of transcription factor near transcription start site of gene in cell line
Measurement: transcription factor DNA-binding by ChIP-seq

Genes (2184):
AAK1, AAMP, AARS1, AASDHPPT, ABAT, ABCA11P, ABCA15P, ABCA7, ABCB8, ABCF2, ABHD17B, ABHD2, ABHD8, ABL1, ABTB2, ACAP2, ACAT2, ACBD7, ACO2, ACOT13, ACOT8, ACTB, ACTL6A, ACTMAP, ACTN1,
ACTN3, ACTR1A, ACTR1B, ACTR2, ACVR1, ACYP1, ADAD2, ADAM9, ADD1, ADGRF3, ADNP2, ADRM1, AEN, AFF4, AFG2B, AFMID, AGBL5, AGFG2, AGPAT1, AGPAT5, AIMP2, AIP, AIRIM, AK2, AKAP13,
AKAP8, AKAP8L, AKR1E2, AKTIP, ALDH4A1, ALDH6A1, ALG11, ALG12, ALKBH5, ALKBH6, ALKBH7, AMD1, AMDHD2, AMER1, AMOT, ANAPC15, ANAPC5, ANKHD1, ANKHD1-EIF4EBP3, ANKMY2, ANKRD11, ANKRD12, ANKRD16, ANKRD27, ANKRD28,
ANKRD39, ANKRD49, ANKRD54, ANKS3, ANKZF1, ANP32A, ANP32E, AP2A1, AP3D1, AP3M2, AP4M1, AP5Z1, APC2, APEX1, APLP2, APOC1, APOC1P1, APPL1, ARAF, ARFGAP2, ARHGAP19, ARHGAP19-SLIT1, ARHGAP21, ARHGAP33, ARHGDIG,
ARHGEF10, ARID4A, ARID4B, ARL13B, ARL16, ARL2, ARL2-SNX15, ARL4A, ARL6IP1, ARL6IP6, ARMC1, ARMC6, ARMC9, ARMH1, ARRDC4, ARVCF, ASB7, ASF1B, ASL, ASPM, ATF2, ATF4, ATF6B, ATF7, ATF7IP2,
ATG2A, ATG3, ATG9A, ATP2A1, ATP5F1B, ATP5F1E, ATP5IF1, ATP5MC1, ATP5PD, ATP6AP1, ATP6AP2, ATP6V0B, ATP6V0D1, ATP6V1C1, ATP6V1E1, ATP6V1G1, ATP6V1H, ATP7B, ATPAF2, ATXN2L, AURKA, AURKB, AZIN1, B2M, B3GALT6,
B9D1, BABAM1, BAG4, BAGE, BAGE2, BAGE3, BAGE4, BAGE5, BAHD1, BAIAP2, BAX, BAZ1B, BBS12, BBX, BCAS3, BCKDHB, BCL2L1, BCL2L11, BEST1, BICD2, BICRA, BIVM, BLM, BLOC1S1, BLOC1S1-RDH5,
BLOC1S3, BLZF1, BMAL1, BMP6, BORA, BORCS6, BPGM, BRCA1, BRD8, BRIP1, BRPF3, BRWD1, BTD, BTN2A1, BTN2A2, BTN2A3P, BUB1, BUB3, BUD23, BZW2, C12orf60, C16orf95, C19orf44, C19orf47, C19orf73,
C1QTNF6, C21orf58, C22orf39, C2orf42, C4orf46, C5orf22, C9orf78, C9orf85, CAB39L, CABIN1, CABLES2, CACNA1G, CACTIN, CALM3, CALR, CALR3, CALU, CAMKK1, CAMTA1, CAND1, CANX, CAPN10, CAPN2, CARS1, CASP8AP2,
CAT, CBLB, CBX5, CBX8, CCDC102A, CCDC116, CCDC12, CCDC137, CCDC146, CCDC148, CCDC159, CCDC25, CCDC32, CCDC51, CCDC61, CCDC66, CCDC70, CCDC8, CCDC85C, CCNB1, CCNB2, CCND3, CCNF, CCNG1, CCNG2,
CCNJ, CCNK, CCNL2, CCNYL1, CCT3, CCT6A, CCT6A2P, CCT7, CD46, CDC14B, CDC20, CDC23, CDC25A, CDC25C, CDC45, CDC6, CDCA2, CDCA3, CDCA8, CDK1, CDK19, CDK2AP2, CDK4, CDK5R2, CDK5RAP3,
CDKL5, CDKN2D, CDKN3, CDNF, CDR2, CEBPG, CENPA, CENPF, CENPI, CENPK, CENPM, CEP131, CEP152, CEP162, CEP164, CEP192, CEP20, CEP41, CEP44, CEP57, CEP68, CEP85, CEP89, CETN2, CETN3,
CETN4P, CFAP184, CFAP20, CFAP36, CFAP43, CHAC1, CHAF1A, CHCHD2, CHCHD3, CHCHD6, CHCHD7, CHD6, CHD8, CHEK2, CHKA, CHLSN, CHMP4A, CHP1, CHTF18, CISH, CIT, CKAP2, CKAP2L, CKAP5, CKS1B,
CKS2, CLCN6, CLCN7, CLEC16A, CLN3, CLSTN3, CLTA, CLUHP3, CNBP, CNEP1R1, CNNM2, CNNM3, CNOT1, CNOT3, CNOT6, CNPPD1, CNPY3, COMMD8, COMMD9, COPE, COPG2, COPS3, COPS4, COPZ1, COQ10B,
COQ7, COQ8A, COQ8B, COTL1, COX14, COX6B1, COX8A, CPTP, CR1L, CRBN, CREB3L2, CREB3L3, CREB3L4, CREBRF, CRELD1, CRELD2, CRKL, CROT, CRY1, CRYZL1, CS, CSE1L, CSNK1G3, CSRNP1, CSTF1,
CTH, CTNNAL1, CTNNBL1, CTNND1, CTNS, CTPS1, CTSA, CTTNBP2NL, CUTA, CYB5A, CYB5B, CYB5R5, CYCS, CYLD, CYP2R1, CYTH2, DANCR, DAPK3, DAZAP2, DBP, DBT, DCAF11, DCAF15, DCAF4, DCAF7,
DCAKD, DCBLD2, DCLRE1C, DCP2, DCPH1, DCTN4, DCTPP1, DCUN1D4, DCXR, DDA1, DDIT3, DDIT4, DDOST, DDX24, DDX39A, DDX49, DDX50, DDX54, DDX6, DERL2, DERL3, DEXI, DGCR8, DHCR24, DHCR7,
DHTKD1, DHX35, DHX38, DHX57, DIAPH3, DIP2A, DLGAP5, DLX1, DLX2, DMAC2, DMBX1, DMXL1, DNAAF3, DNAAF6, DNAAF8, DNAI3, DNAJB11, DNAJB5, DNAJB9, DNAJC13, DNAJC14, DNAJC27, DNAJC27-AS1, DNAJC3, DNAJC30,
DNAJC8, DNAL4, DNM2, DOCK4, DOLPP1, DPCD, DPF1, DPF3, DPH2, DPH3, DPP3, DPP9, DRC10, DRC3, DRC9, DROSHA, DSCR4, DSCR8, DSE, DUSP10, DUSP19, DUSP7, DVL2, DYNLRB1, DYRK1B,
E2F1, E2F3, E2F7, E2F8, EBAG9, EBP, ECE1, ECSIT, EDEM1, EDEM3, EDF1, EEA1, EEF1E1, EEF1E1-BLOC1S5, EEFSEC, EEIG1, EFCAB11, EFCAB12, EFCAB14, EFCAB6, EFNB2, EHD4, EIF1, EIF2AK3, EIF2B2,
EIF3F, EIF4A1, EIF4E, EIF4G2, EIF5, ELAC2, ELAVL1, ELAVL3, ELK1, ELMO2, ELMOD2, ELOC, ELOVL3, ELOVL5, ELP4, EMC9, EMD, EML2, EMP3, ENHO, ENO1, ENO1-AS1, ENSA, ENTPD3-AS1, ENTPD7,
EPB41, EPM2AIP1, ERAP1, ERC2, ERCC1, ERCC2, ERCC8, ERG28, ERI3, ERICH1, ERP29, ERRFI1, ERV3-1, ESCO2, ESS2, ESYT1, ETF1, ETFDH, ETV1, ETV5, EVI5L, EXD1, EXOC4, EXOSC1, EXOSC2,
EZH2, F11R, FAAP24, FAHD1, FAM117A, FAM117B, FAM120A, FAM120AOS, FAM131A, FAM161A, FAM174C, FAM184A, FAM185A, FAM204A, FAM217B, FAM32A, FAM76A, FAM76B, FANCA, FANCF, FANCM, FAR1, FASN, FASTKD3, FBH1,
FBXL20, FBXL8, FBXO11, FBXO24, FBXO5, FBXO8, FCHO1, FCRLB, FDFT1, FDPS, FDXR, FEM1A, FER, FGD6, FGF22, FH, FHIT, FICD, FKBP14, FKBP15, FKBP3, FKBP8, FKBPL, FLAD1, FLII,
FLJ21408, FLYWCH2, FMNL3, FNBP4, FNIP1, FOSB, FOSL2, FOXJ1, FOXK2, FOXN2, FOXO1, FOXO3, FOXRED1, FRYL, FTL, FUT2BP, FUT8, FXR2, FXYD2, FYN, FZD2, FZD7, G3BP1, G6PC3, GADD45A,
GADD45B, GALNS, GALNT18, GALT, GANAB, GART, GATAD2A, GATAD2B, GBA1LP, GBF1, GCAT, GCDH, GCSH, GDI2, GET3, GET4, GGCT, GGNBP2, GGPS1, GHITM, GID4, GINS2, GINS4, GIPC1, GLA,
GLCCI1, GLCE, GLO1, GLRX5, GLS, GLTP, GLUL, GLYR1, GM2A, GMNN, GMPPB, GNA11, GNA12, GNAI2, GNAS-AS1, GNAZ, GNG5, GNPTG, GNS, GOLGA2, GOLGB1, GOLIM4, GOLPH3L, GOLT1B, GOT1,
GPC2, GPR108, GPR137C, GPR180, GPR3, GPR85, GPRASP3, GPX4, GRK6, GRN, GRPEL1, GRSF1, GSK3B, GSTT1, GTF2E1, GTF2H1, GTF2IRD1, GTF2IRD2, GTF2IRD2B, GTF3C5, GTPBP1, GUCD1, GUSBP2, GYS1, H1-2,
H1-4, H2AC11, H2AC12, H2AC13, H2AC15, H2AC16, H2AC17, H2AC20, H2AC21, H2AC25, H2AC4, H2AC6, H2AC7, H2AC8, H2AX, H2AZ1, H2AZ2, H2BC11, H2BC12, H2BC13, H2BC15, H2BC17, H2BC21, H2BC26, H2BC4,
H2BC5, H2BC7, H2BC8, H2BC9, H3-3B, H3C1, H3C10, H3C12, H3C2, H3C4, H3C7, H4C1, H4C2, HABP4, HACL1, HACL2, HAGH, HAPSTR1, HBP1, HCFC1R1, HCG25, HDAC1, HDAC4, HDAC6, HDGFL2,
HEMK1, HERC3, HERPUD1, HES1, HES6, HEXA, HEXA-AS1, HEXIM1, HEXIM2, HGS, HIBADH, HIF1A, HIGD1A, HINFP, HINT2, HIP1, HJURP, HK2, HLA-E, HLTF, HMBS, HMG20B, HMGB1, HMGB2, HMGCR,
HMGCS1, HMGN1, HMGN2, HMGN3, HMMR, HNRNPA0, HNRNPA1, HNRNPA1P10, HNRNPAB, HNRNPC, HNRNPH2, HNRNPK, HNRNPLL, HNRNPR, HNRNPUL1, HNRNPUL2, HNRNPUL2-BSCL2, HOMEZ, HOXB7, HOXC13, HPS1, HPS5, HRAS, HS2ST1, HS3ST3B1,
HSCB, HSF2, HSP90B1, HSPA14, HSPA1L, HSPA5, HSPA8, HSPB6, HSPBAP1, HSPD1, HSPE1, HSPE1-MOB4, HTT, HTT-AS, HYCC1, HYCC2, HYKK, HYOU1, IARS1, IBTK, ICAM4, ICAM5, ID1, ID2, IDH3G,
IDI1, IER5, IER5L, IFI27L1, IFT122, IFT140, IFT27, IGFLR1, IK, IKBKG, IL6ST, ILF2, ILF3, IMMP1L, IMMT, IMP3, INCENP, ING1, ING3, INHBE, INSIG1, INTS11, INTS3, INTS4, IP6K1,
IP6K2, IQCN, ISCA2, ISG20, ISOC2, ITPKC, ITSN1, IVNS1ABP, JMJD6, JPT1, JPT2, JUN, JUP, KANK3, KANSL2, KAT5, KAT6B, KAT7, KATNB1, KBTBD3, KBTBD8, KCNAB2, KCNQ1OT1, KCTD2, KCTD7,
KCTD9, KDM3A, KDM4A, KDM4B, KDM4C, KDM6A, KGD4, KHSRP, KIAA0319L, KIAA0513, KIF14, KIF18B, KIF1B, KIF20A, KIF20B, KIF22, KIF24, KIFBP, KLF10, KLF11, KLF13, KLF5, KLF6, KLF7, KLF9,
KLHDC10, KLHL12, KLHL21, KLHL25, KLK11, KLKP1, KMT2A, KMT2E, KMT5A, KMT5C, KPNA2, KPNA4, KPNB1, KRABD5, KRT19, KYAT3, L3MBTL2, LAMP1, LAMTOR1, LAMTOR4, LAPTM4A, LAPTM5, LAS1L, LBR, LCA5,
LCMT1, LDB1, LENG1, LETM2, LETMD1, LIAS, LIN37, LIN52, LINC00240, LINC00265, LINS1, LLGL1, LMAN2, LMAN2L, LMBR1L, LMCD1, LMLN, LMNA, LMNB1, LMNTD2, LMO4, LMTK2, LNX2, LOC100126784, LOC100129518,
LOC100129917, LOC100130238, LOC100288069, LOC100505795, LOC100505978, LOC100506023, LOC100506713, LOC100506801, LOC100507217, LOC100507373, LOC148413, LOC148709, LOC256880, LOC285074, LOC339807, LOC339874, LOC344967, LOC388553, LOC391322, LOC440600, LOC441666, LOC554206, LOC644656, LOC727710, LOC729506,
LOC730101, LOC93622, LPXN, LRCH4, LRIF1, LRIG1, LRP8, LRRC14, LRRC28, LRRC45, LRRC56, LSM1, LSM4, LTN1, LYST, LZTFL1, MACO1, MAEA, MAF1, MAGI3, MAGT1, MAML1, MAMSTR, MANF, MAP2K3,
MAP3K11, MAP3K12, MAP3K14, MAP3K3, MAP4, MAPK7, MAPK9, MAPKAPK3, MAPRE1, MARCHF2, MARCHF3, MARCHF8, MAST2, MATCAP1, MBD4, MBOAT2, MCCC1, MCCC2, MCM10, MCM3, MCM5, MCM6, MCM7, MCOLN1, MDC1,
MEAK7, MECP2, MED13, MED19, MED24, MED29, MED30, MED7, MED8, MEF2D, MEGF9, MELTF, METRN, METTL13, METTL17, METTL23, MEX3C, MFSD1, MFSD11, MFSD12, MGAT2, MID1IP1, MIDN, MIEF2, MIGA2,
MIIP, MIR1207, MIR1208, MIR1282, MIR130B, MIR144, MIR155, MIR1908, MIR210, MIR210HG, MIR22HG, MIR301B, MIR3143, MIR3153, MIR3175, MIR3193, MIR3651, MIR3652, MIR3655, MIR3917, MIR4258, MIR4442, MIR4449, MIR4479, MIR451A,
MIR451B, MIR4645, MIR4726, MIR4732, MIR549A, MIR636, MIR638, MIR639, MIR658, MIR663A, MIR933, MIS12, MKI67, MLEC, MLF1, MLH1, MLLT1, MLX, MLYCD, MMAB, MMP19, MNS1, MON1B, MORC2, MORF4L2,
MORN2, MORN4, MOSPD3, MPC1, MPHOSPH8, MPND, MPRIP, MPV17, MPV17L2, MPZL1, MR1, MRE11, MROH8, MRPL18, MRPL28, MRPL37, MRPL4, MRPL41, MRPL51, MRPS12, MRPS30, MRTFA, MSANTD4, MSH2, MSL3,
MSMO1, MSTO1, MSTO2P, MSX1, MTF1, MTFP1, MTFR2, MTHFD2, MTHFR, MTMR12, MTMR14, MTMR4, MTOR, MTR, MTRFR, MTRR, MTURN, MVD, MVK, MXD1, MXD3, MXD4, MYBPC2, MYG1, MYH10,
MYH14, MYH9, MYLIP, MZT1, N4BP2, NAA60, NABP2, NADK2, NAGLU, NAGPA, NAIF1, NANOS1, NAP1L4, NAPA, NARF, NARS1, NBR1, NBR2, NCAPD2, NCAPD3, NCBP1, NCBP2, NCDN, NCK1, NCKAP1L,
NCOA2, NDUFA11, NDUFA2, NDUFA6, NDUFAF2, NDUFAF8, NDUFB11, NDUFB3, NDUFS8, NDUFV3, NEK10, NEK2, NEK7, NEMP1, NET1, NEU1, NEURL2, NF2, NFATC2, NFATC2IP, NFE2L1, NFIA, NFKBIB, NFYA, NFYB,
NGDN, NHP2, NICN1, NIPAL3, NLK, NME7, NMT1, NOL6, NONO, NPC2, NPHP4, NPTN, NR2C2, NR3C2, NRDC, NRXN2, NSDHL, NSFL1C, NSMCE1, NT5DC2, NUAK2, NUBP2, NUCB1, NUCB2, NUCKS1,
NUCLEOLIN, NUDC, NUDCD2, NUDT13, NUDT16, NUDT16L1, NUDT18, NUDT19, NUDT2, NUDT21, NUFIP2, NUMB, NUP214, NUP43, NUP62CL, NUP88, NUP98, NUSAP1, NXT1, OARD1, OAT, OAZ1, ODAD3, OGDH, OGFOD1,
OGG1, OIP5, OIP5-AS1, OLMALINC, ONECUT2, OPA3, OPN1SW, ORC2, ORC3, ORC6, ORMDL1, ORMDL2, OS9, OSBP, OSBPL2, OSBPL3, OSBPL9, OSGEP, OTUB2, OTUD5, OTX1, OXLD1, OXNAD1, OXSR1, P2RX6,
P2RX6P, P4HB, PABPN1, PACSIN2, PADI2, PAF1, PAIP2B, PAK4, PAN2, PANK2, PARD6B, PARP3, PARS2, PASK, PBXIP1, PC, PCDH10, PCF11, PCIF1, PCLAF, PCNA-AS1, PCNT, PCNX3, PCSK4, PCYOX1L,
PDCD6, PDCL, PDE6D, PDHA1, PDIA4, PDIA6, PDK2, PDP2, PDXP, PDZD7, PEDS1, PEDS1-UBE2V1, PEF1, PER1, PER2, PER3, PET100, PEX1, PEX2, PEX7, PGAP2, PGD, PGK1, PGP, PHB1,
PHF1, PHF14, PHF19, PHF20, PHF2P1, PHF5A, PHF6, PHKG2, PHPT1, PHTF2, PI4K2A, PIF1, PIGA, PIGN, PIGS, PIGT, PIK3IP1, PIK3R3, PILRB, PIM2, PIM3, PIMREG, PIN1, PIN4, PIP4P1,
PIP5KL1, PITRM1, PJA2, PKNOX1, PKP4, PLA2G15, PLA2G6, PLAG1, PLCL1, PLD3, PLEKHA8, PLEKHG2, PLEKHH2, PLEKHH3, PLIN3, PLPBP, PMF1, PMF1-BGLAP, PMS1, PMS2, PMS2P1, PMS2P4, PNKD, PNN, PNPLA1,
PNPLA7, PNPO, PNRC2, POC5, PODNL1, POGLUT2, POGLUT3, POLD2, POLD4, POLL, POLM, POLR1D, POLR1E, POLR2I, POLR3A, POLR3H, POLR3K, POLRMT, POP5, PPBPP2, PPFIA1, PPFIA3, PPFIBP1, PPIA, PPIL1,
PPM1B, PPM1D, PPM1K, PPOX, PPP1R3B, PPP1R3F, PPP1R7, PPP2R1A, PPP2R5A, PPP2R5D, PPP2R5E, PPP3CA, PPP3CA-DT, PPP6R3, PPWD1, PQBP1, PRADC1, PRDM10, PRDM10-DT, PRDX6, PRECSIT, PRKACA, PRKCSH, PRKCZ, PRMT1,
PRMT5, PROSER3, PRPF31, PRPF40A, PRPF40B, PRPF8, PRPSAP2, PRR11, PRR13, PRR14, PSAT1, PSMA3, PSMA3-AS1, PSMA5, PSMB3, PSMC3IP, PSMD4, PSME3IP1, PSPH, PTBP1, PTK2B, PTMA, PTMS, PTPDC1, PTPN1,
PTRH1, PURG, PWWP2A, PXMP4, PYCR1, PYCR2, PYCR3, QARS, QPCTL, QRSL1, R3HDM1, RAB11B, RAB39A, RAB3A, RAB40B, RAB40C, RAB4B, RAB4B-EGLN2, RAB5B, RAB5C, RAB6A, RAB8A, RABGAP1, RABL3, RAD51B,
RAD54L, RAD9A, RALB, RALGPS1, RAP2B, RARS2, RASSF7, RBBP4, RBL2, RBM10, RBM14, RBM14-RBM4, RBM15, RBM23, RBM27, RBM39, RBM4, RBM42, RBM48, RBMX, RBMXL1, RBP5, RBX1, RCBTB1, RCCD1,
RCL1, RCN2, RECQL, RECQL4, REEP6, RELCH, RERE, RETREG2, RFPL3, RFWD3, RFX1, RFX2, RFX5, RGS9BP, RHEB, RHOQ, RHPN1, RHPN1-AS1, RIMOC1, RITA1, RMI1, RMI2, RMND1, RMND5A, RNASEK,
RNASEK-C17orf49, RND1, RNF103-CHMP3, RNF13, RNF151, RNF157, RNF181, RNF20, RNF217, RNF26, RNF34, RNF4, RNF44, RNF5P1, RNF6, RNFT2, RNU6ATAC, ROGDI, RP2, RPA2, RPAIN, RPL13, RPL13A, RPL13AP5, RPL14,
RPL18A, RPL36AL, RPL9, RPLP0, RPLP1, RPN2, RPS2, RPS6KA5, RPSA2, RPUSD1, RPUSD3, RPUSD4, RRAGB, RRAGC, RRBP1, RRM2, RRP9, RSBN1L, RSPH1, RSPH4A, RSPRY1, RTN4, RTN4IP1, RTRAF, RUMY1,
RUMY2, RUMY4, RUSC1-AS1, RUVBL1, RUVBL2, RWDD1, RWDD4, S100A2, SACK1D, SACM1L, SAMD4B, SAMTOR, SANBR, SAP130, SAP30L, SAPCD2, SARNP, SARS2, SAXO6, SBDS, SBDSP1, SBK3, SC5D, SCAF8, SCAI,
SCAMP2, SCAND2P, SCARNA13, SCD, SCLY, SDF2L1, SDF4, SDHD, SDSL, SEC23B, SEC61G, SEL1L, SELENOF, SELENOI, SELENOO, SEMA4F, SEPHS2, SERF2-C15ORF63, SERTAD1, SERTAD3, SESN2, SESN3, SETD1B, SETD3, SETD5,
SETDB2, SF1, SF3B5, SFPQ, SFXN3, SFXN5, SGO1, SGTA, SH3BP5, SH3GL1, SHARPIN, SHBG, SHC1, SHCBP1, SHKBP1, SHMT1, SHPK, SHTN1, SIN3A, SIRAL1, SIRT2, SIVA1, SIX5, SKA2, SLC11A2,
SLC13A4, SLC19A2, SLC25A19, SLC25A25, SLC25A28, SLC25A3, SLC25A35, SLC25A36, SLC25A37, SLC25A38, SLC25A42, SLC25A44, SLC25A45, SLC26A2, SLC26A6, SLC2A6, SLC2A8, SLC30A1, SLC31A1, SLC33A1, SLC35A5, SLC35B2, SLC39A1, SLC39A3, SLC41A1,
SLC43A2, SLC46A3, SLC49A4, SLC5A11, SLF2, SMAD2, SMARCA2, SMCO4, SMDT1, SMIM7, SNAP23, SND1, SNHG10, SNHG9, SNORA26, SNORA50C, SNORA64, SNORA78, SNORA84, SNORD104, SNORD59A, SNORD60, SNORD61, SNORD68, SNRNP25,
SNRNP40, SNRNP48, SNRPA, SNRPD2, SNRPD3, SNRPF, SNX11, SNX32, SOCS5, SON, SORT1, SP1, SP2, SP3, SPAG7, SPAG9, SPATA12, SPATC1L, SPC24, SPC25, SPCS2, SPMIP3, SPMIP8, SPNS1, SPOUT1,
SPPL3, SPRING1, SPRR2A, SPRYD3, SPSB3, SPTLC2, SQLE, SREBF2, SRF, SRM, SRP9, SRPRA, SRRM1, SRSF2, SRSF3, SRSF6, SRSF8, SS18L2, SSBP3, SSR3, SSR4, SSX1, SSX2IP, SSX3, SSX5,
SSX6P, ST3GAL3, ST7, ST8SIA6, STAG3, STAG3L4, STAMBP, STARD3NL, STARD4, STARD5, STARD7, STAT2, STAT3, STAT6, STIL, STIP1, STK11, STK40, STMN1, STOML2, STPG1, STRA13, STRBP, STRIP2, STT3A,
STT3B, STX5, STXBP5, SUCO, SUFU, SUGP2, SUMF1, SUMF2, SUMO2, SUN1, SUN2, SUOX, SUV39H1, SWI5, SWSAP1, SYCP2, SYF2, SYNGAP1, SYNGR4, SYNRG, SYVN1, SZT2, TACC3, TADA2B, TAF1,
TAF6L, TAF8, TAGLN2, TANGO2, TARBP2, TARS1, TARS2, TATDN3, TBC1D10B, TBC1D22B, TBCB, TBCC, TBCCD1, TCEANC, TCERG1, TCF15, TCF3, TCP1, TCTN2, TCTN3, TDG, TDP1, TDP2, TDRG1, TDRKH,
TECPR1, TECR, TEDC1, TEKT3, TENT5B, TENT5C, TEPSIN, TERF1, TES, TFCP2, TFPI, TFPT, THADA, THAP5, THAP8, THAP9, THG1L, THOC6, THOP1, THRAP3, TICRR, TIGD3, TIMM17A, TIMM17B, TIMM44,
TIMM8B, TIPE1, TK1, TLE3, TLE4, TLE6, TLR6, TM2D2, TM4SF19, TM4SF19-DYNLT2B, TM7SF2, TMA7, TMBIM6, TMCC2, TMED1, TMEM108, TMEM116, TMEM120A, TMEM129, TMEM143, TMEM160, TMEM161A, TMEM167A, TMEM170A, TMEM183A,
TMEM183BP, TMEM184C, TMEM198B, TMEM205, TMEM217, TMEM245, TMEM256, TMEM256-PLSCR3, TMEM38A, TMEM45A, TMEM45B, TMEM53, TMEM60, TMEM9, TMEM94, TMEM97, TMPO, TMTC4, TMX2, TMX2-CTNND1, TNFAIP3, TNFRSF12A, TNFRSF18, TNKS, TNRC6B,
TOB1, TOB2, TOM1, TOM1L2, TOMM40, TOMM40L, TOP2A, TOP2B, TOR1AIP2, TP53BP1, TP53TG1, TPCN1, TPD52L2, TPP1, TPP2, TPRA1, TPRG1L, TPRN, TPST1, TPX2, TRADD, TRAF2, TRAF7, TRAFD1, TRAPPC11,
TRAPPC2L, TRAPPC6A, TRIB1, TRIM11, TRIM24, TRIM25, TRIM35, TRIM45, TRIM68, TRIP10, TRMO, TROAP, TSACC, TSLIG1, TSLIG3C, TSPAN15, TSPAN31, TSPAN33, TSPEAR-AS2, TSPYL1, TSPYL2, TSR3, TSTD2, TTBK2, TTC16,
TTC23, TTC41P, TTC9C, TTF2, TTK, TTLL11, TTLL5, TTYH3, TUBB4B, TUBG2, TUG1, TULP2, TULP3, TUSC2, TUT1, TXNDC16, TXNIP, TXNL4B, TYK2, TYW1, TYW1B, UBALD1, UBALD2, UBAP2, UBB,
UBC, UBE2B, UBE2F, UBE2F-SCLY, UBE2I, UBE2Q1, UBE2S, UBE2T, UBN1, UBP1, UBR5, UCP2, UFD1, UGP2, UHRF1, ULK4, UNG, UPRT, UQCC5, USF3, USP1, USP16, USP20, USP42, USP5,
UTP11, UTP25, UVRAG, UVSSA, UXT, VAMP1, VAPA, VBP1, VCL, VCP, VEZT, VIM, VIRMA, VMAC, VPS11, VPS26A, VPS26B, VPS33A, VPS35, VRK1, VRK3, VTRNA1-3, VWA5A, WAPL, WARS1,
WASF2, WASF3, WASHC2A, WASHC2C, WASHC3, WBP1, WBP11, WBP1L, WBP2, WDCP, WDR19, WDR25, WDR45, WDR59, WDR6, WDR62, WDR81, WDR89, WDTC1, WFS1, WHAMM, WIPI1, WRAP73, WRN, WWP2,
XAB2, XBP1, XIST, XPO1, XRCC3, XRCC4, XRRA1, YBX1, YIF1A, YIPF4, YJU2, YJU2B, YPEL1, YPEL2, YPEL5, YWHAQ, ZBED5, ZBTB11, ZBTB20, ZBTB3, ZBTB40, ZBTB5, ZBTB7A, ZBTB7B, ZC3H6,
ZC3H7A, ZCCHC14, ZCCHC17, ZDHHC12, ZDHHC13, ZDHHC16, ZDHHC24, ZDHHC5, ZDHHC9, ZFAND2A, ZFP64, ZFP91, ZFP91-CNTF, ZFYVE21, ZKSCAN5, ZMAT2, ZMYM2, ZMYM5, ZMYND19, ZMYND8, ZNF100, ZNF101, ZNF107, ZNF138, ZNF143,
ZNF165, ZNF17, ZNF174, ZNF195, ZNF211, ZNF213, ZNF253, ZNF254, ZNF257, ZNF267, ZNF273, ZNF277, ZNF280A, ZNF292, ZNF367, ZNF416, ZNF419, ZNF43, ZNF430, ZNF431, ZNF436, ZNF436-AS1, ZNF44, ZNF441, ZNF443,
ZNF473, ZNF493, ZNF507, ZNF513, ZNF519, ZNF526, ZNF552, ZNF555, ZNF556, ZNF563, ZNF564, ZNF57, ZNF574, ZNF586, ZNF595, ZNF597, ZNF626, ZNF627, ZNF628, ZNF669, ZNF675, ZNF678, ZNF680, ZNF681, ZNF687,
ZNF688, ZNF689, ZNF691, ZNF695, ZNF700, ZNF714, ZNF718, ZNF726, ZNF736, ZNF738, ZNF76, ZNF77, ZNF774, ZNF775, ZNF776, ZNF785, ZNF789, ZNF8, ZNF823, ZNF837, ZNF850, ZNF862, ZNF92, ZNF93, ZRANB3,
ZSCAN2, ZSCAN20, ZSCAN26, ZSCAN31, ZSCAN32, ZSWIM1, ZSWIM3, ZSWIM4, ZWINT
